# BRCA1 C complex

Organism: Homo sapiens
Source: HGNC gene groups

BRCA1 forms a complex with RBBP8 and MRN (MRE11/RAD50/NBN) in a cell cycle-dependent manner during S and G2 phase of the cell cycle through the BRCT domains of BRCA1 binding to phosphorylated S327, a CDK phosphorylation site of RBBP8 in a phospho-SPxF motif. The MRN complex also has other functions not related to its role in the BRCA1 C complex.  RBBP8 is required for DNA end resection at the initial step of homologous recombination (HR) dependent DSB repair CTIP promotes DNA end resection by interacting and stimulating the nuclease activity of the MRN complex. The complex formation of BRCA1-RBBP8-MRN is important for facilitating DSB resection to generate single-stranded DNA that is needed for HR-mediated DSB repair.   References: PMID:15485915, PMID:18171670, PMID:22369660.

Members (5):
- BRCA1 (BRCA1 DNA repair associated)
- MRE11 (MRE11 double strand break repair nuclease)
- NBN (nibrin)
- RAD50 (RAD50 double strand break repair protein)
- RBBP8 (RB binding protein 8, endonuclease)

Identifier: HGNC group 1336
